Organism: Canis lupus familiaris
Source: Gene Ontology annotations
Aspect: cellular component
Evidence codes: IEA electronic annotation

Genes annotated directly: located in, IEA (8):
CLRN1 FAP GKN2 ITGA2 KCNQ1 MPP4 PRCP SLC11A2

Further genes annotated to more specific terms (195):
A0A8I3Q152, ABCA8, ABCC1, ABCC10, ABCC3, ABCC4, ABCC5, ABCC6, ADCY8, AJAP1, ALPK2, ANK3, ANXA1, ANXA13, AQP1, AQP10, AQP2, AQP3, AQP4, AQP7, AQP8, AQP9, ATP1A1, ATP1B1, ATP1B3,
ATP2C2, ATP7A, AURKA, BSG, BSND, C5AR1, C5AR2, CA11, CADM1, CALHM1, CALHM3, CASK, CD34, CD44, CD81, CDH16, CELSR3, CFTR, CHRM3, CLASP1, CLASP2, CLCA2, CLCN2, CLCNK, CLDN1,
CLDN19, CLDN7, CPHL1, CTNNA2, CTNNB1, CXADR, DIO1, DISP1, DLG1, DLG2, DLG3, DLG4, DSP, DSTYK, EGFR, ENPP1, EPB41, ERBB2, ERBB3, ERBB4, ERBIN, FXYD4, FXYD5, HEPH, INPPL1,
IQGAP1, ITGA3, ITGA9, KCNE3, KCNJ16, LDLRAP1, LEPR, LIN7A, LIN7B, LIN7C, LOC100686848, LOC119866851, LOC483087, LOC609612, LPO, LRP1, LRRC1, LRRC7, MET, MTTP, MYO1A, NEDD9, NKD2, NOD1, NOD2,
NUMB, ORAI1, OTOF, PALM, PDGFB, PDPN, PHLDB1, PHLDB2, PKD2, PLPP3, PTPRQ, RAB17, RHBG, RHCG, S100G, SCRIB, SCTR, SLC10A1, SLC12A2, SLC14A1, SLC16A10, SLC16A3, SLC16A5, SLC16A6, SLC16A7,
SLC16A8, SLC17A5, SLC19A1, SLC22A1, SLC22A2, SLC22A3, SLC22A5, SLC22A6, SLC22A8, SLC26A1, SLC26A11, SLC26A5, SLC26A7, SLC29A1, SLC29A2, SLC29A4, SLC2A1, SLC2A9, SLC30A1, SLC31A1, SLC38A1, SLC39A14, SLC39A8, SLC3A2, SLC40A1,
SLC41A1, SLC43A2, SLC46A1, SLC47A1, SLC4A1, SLC4A10, SLC4A11, SLC4A2, SLC4A4, SLC4A5, SLC4A7, SLC4A8, SLC4A9, SLC51A, SLC51B, SLC5A3, SLC6A12, SLC6A13, SLC6A6, SLC7A1, SLC7A8, SLC9A1, SLC9B2, SLCO1A2, SLCO1B2,
SLCO1C1, SLCO2A1, SLCO2B1, SLCO3A1, SLCO4A1, SLCO4C1, SLCO5A1, SLCO6A1, SPEF1, STK39, STX2, STX4, SYNJ2BP, TACSTD2, TAX1BP3, TLR9, TRPC4, TSHR, UMOD, VSIG1

GO term: basal part of cell
The region of a cell situated near the base. For example, in a polarized epithelial cell, the basal surface rests on the basal lamina that separates the epithelium from other tissue.
Identifier: GO:0045178
Parent terms: is a cellular anatomical structure
Child terms with annotated genes: basal plasma membrane (191); basal cortex (5); basolateral part of cell (2)
